Organism: Mus musculus
Source: Mouse Genome Informatics, Mammalian Phenotype annotations of single-gene genotypes

Genes whose perturbation gives this phenotype (25):
- Abi1 (abl interactor 1): Abi1<tm1Pen>/Abi1<tm1Pen> PMID:21173240
- Acvrl1 (activin A receptor, type II-like 1): Acvrl1<tm1Enl>/Acvrl1<tm1Enl> PMID:10716993
- Adgrg6 (adhesion G protein-coupled receptor G6): Adgrg6<tm1Taki>/Adgrg6<tm1Taki> PMID:24082093
- Angpt1 (angiopoietin 1): Angpt1<tm1Sato>/Angpt1<tm1Sato> PMID:8980224; Angpt1<tm2Sato>/Angpt1<tm2Sato> PMID:8980224
- Bcas3 (BCAS3 microtubule associated cell migration factor): Bcas3<tm1.1Msin>/Bcas3<tm1.1Msin> PMID:29618843
- Efnb2 (ephrin B2): Efnb2<tm1And>/Efnb2<tm1And> PMID:9630219
- Eng (endoglin): Eng<tm1Mle>/Eng<tm1Mle> PMID:10562296
- Ephb4 (Eph receptor B4): Ephb4<tm1And>/Ephb4<tm1And> PMID:10518221
- Flrt2 (fibronectin leucine rich transmembrane protein 2): Flrt2<tm1Rob>/Flrt2<tm1Rob> PMID:21350012
- Fn1 (fibronectin 1): Fn1<tm1Hyn>/Fn1<tm1Hyn> PMID:8306876
- Hey2 (hairy/enhancer-of-split related with YRPW motif 2): Hey2<tm1Kkb>/Hey2<tm1Kkb> PMID:15297376
- Idua (iduronidase, alpha-L): Idua<tm1Efn>/Idua<tm1Efn> PMID:15979918
- Mapk7 (mitogen-activated protein kinase 7): Mapk7<tm1Wnt>/Mapk7<tm1Wnt> PMID:12221099
- Mef2c (myocyte enhancer factor 2C): Mef2c<tm1Eno>/Mef2c<tm1Eno> PMID:9778514
- Ovol2 (ovo like zinc finger 2): Ovol2<tm1Sito>/Ovol2<tm1Sito> PMID:17573777
- Pik3ca (phosphatidylinositol-4,5-bisphosphate 3-kinase catalytic subunit alpha): Pik3ca<tm1Nbm>/Pik3ca<tm1Nbm> PMID:15687236
- Ptk2 (PTK2 protein tyrosine kinase 2): Ptk2<tm1Imeg>/Ptk2<tm1Imeg> PMID:7566154
- Ptprj (protein tyrosine phosphatase receptor type J): Ptprj<tm1Taka>/Ptprj<tm1Taka> PMID:12588999
- Rasip1 (Ras interacting protein 1): Rasip1<tm1.1Oncl>/Rasip1<tm1.1Oncl> PMID:21396893
- Slc8a1 (solute carrier family 8 (sodium/calcium exchanger), member 1): Slc8a1<tm1Hssh>/Slc8a1<tm1Hssh> PMID:11211878
- Smad6 (SMAD family member 6): Smad6<tm1Glvn>/Smad6<tm1Glvn> PMID:10655064
- Thbd (thrombomodulin): Thbd<tm1Rdr>/Thbd<tm1Rdr> PMID:7846065
- Tie1 (tyrosine kinase with immunoglobulin-like and EGF-like domains 1): Tie1<tm1Sato>/Tie1<tm1Sato> PMID:7596437; Tie1<tm1Sato>/Tie1<tm1Sato> PMID:9683559
- Tsc2 (TSC complex subunit 2): Tsc2<tm1Tno>/Tsc2<tm1Tno> PMID:10096549
- Wasf2 (WASP family, member 2): Wasf2<tm1Tta>/Wasf2<tm1Tta> PMID:12879075

Further genes annotated to more specific terms (2):
- Baiap2 (brain-specific angiogenesis inhibitor 1-associated protein 2)
- Scn8a (sodium channel, voltage-gated, type VIII, alpha)

Phenotype: abnormal endocardium morphology
any structural anomaly of the thin serous membrane, primarily composed of endothelial tissue, that lines the interior of the heart
Identifier: MP:0003974
Parent terms: is a abnormal heart layer morphology
Child terms with annotated genes: abnormal atrium endocardium morphology (1); detached endocardium (1)
